Polyarteritis nodosa
Homo sapiens, Enrichr library Rare Diseases AutoRIF ARCHS4 Predictions

Set type: genes associated with a disease
Resource: https://amp.pharm.mssm.edu/geneshot/

Genes (200):
PLEKHO2, SH3BP1, AOAH, CD68, ARHGAP30, HLA-C, LILRB3, NAMPT, CD4, IRF1, DHX58, FMNL1, NFKB2, TLN1, CTDSP1, ARAP1, ARHGAP45, VSIR, FCGRT, SIGLEC1, STXBP2, SLC15A3, NUCB1, LILRA1, ITGAX,
HLA-A, SIRPA, RELB, ARHGAP27, ACSL1, MYO1F, SPI1, PTPN6, IL6R, NCF4, HLA-B, SIRPB1, GNAI2, HELZ2, UNC93B1, TYK2, PLCB2, APOL6, TRIM25, FURIN, ZC3H12A, LRRC25, TEP1, TBC1D2B, LGALS9,
LITAF, CYBB, RHOG, PPP1R18, MYO9B, ZDHHC18, IGF2R, CPPED1, HCK, HLA-E, C5AR1, ELF4, DDX60L, FCGR2C, NBEAL2, AP5B1, SIGLEC14, LILRB4, CCR1, TNIP1, PSAP, SECTM1, VAV1, MPEG1, PILRA,
DOCK2, CD302, NCKAP1L, EVI2B, ALOX5, PIK3R5, GPSM3, WAS, SBNO2, GMIP, CORO1A, LILRB1, LILRB2, SHKBP1, LCP2, NCF2, VASP, FPR2, TGFB1, NCF1B, IL10RA, EHD1, LSP1, MYO1G, TBXAS1,
FGR, OGFR, CD14, RIN3, THEMIS2, IL17RA, ARRB2, TAP1, CTSS, IL4R, NCF1C, FPR1, HCLS1, GRK2, CHST15, ITGAM, NADK, NPL, ADGRE2, LYN, EFHD2, TOM1, NCF1, LCP1, CLEC4E,
STX11, DOK3, GLT1D1, SQOR, GBP2, MYD88, TNFRSF1B, RNF149, PPM1M, APBB1IP, IFNGR2, PLBD1, TYMP, SIRPB2, ANXA11, TLR8, CD300LB, RASSF5, CYTH1, STAT6, SIGLEC9, BCL3, STK40, CCR5, SLC43A2,
SIGLEC5, ADAM8, LRP10, HK3, IRF9, MX2, TLR2, PIK3AP1, EMILIN2, TNFAIP2, ABTB1, AQP9, CYBA, RXRA, TMEM127, PTAFR, ELL, NFAM1, PARP10, MAPKAPK2, CSF2RB, P2RY13, TLR4, ARHGAP25, CTSZ,
PARP14, CEBPB, OSCAR, CLEC7A, WIPF1, EHBP1L1, LAPTM5, NOD2, CYP4F3, RNF19B, MGAT1, TNFRSF1A, TCIRG1, BCL6, MAN2B1, SMAP2, APOBR, LILRA6, PRKCD, NINJ1, TNFRSF14, ADGRE5, RPS6KA1, CYTH4, GRN
